# nucleoside-diphosphatase activity

Organism: Homo sapiens
Source: Harmonizome dataset GO Molecular Function Annotations 2015
Set type: molecular function

Catalysis of the reaction: a nucleoside diphosphate + H2O = a nucleotide + phosphate. (Gene Ontology, GO_0017110)

Genes (13):
NUDT18, CANT1, ENTPD4, ENTPD6, ENTPD3, NUDT16, ENTPD8, NUDT5, ENTPD1, SLC25A42, ENTPD2, NUDT9, ENTPD5

Link: http://amigo.geneontology.org/amigo/term/GO:0017110
